# Anismus

Organism: Homo sapiens
Source: Harmonizome dataset DISEASES Text-mining Gene-Disease Association Evidence Scores 2025
Set type: disease
Association: gene-disease associations from automated text-mining of biomedical literature
Measurement: association by text-mining

Genes (25):
- GUCA2B (guanylate cyclase activator 2B)
- CLCN2 (chloride voltage-gated channel 2)
- GUCY2C (guanylate cyclase 2C)
- GUCA2A (guanylate cyclase activator 2A)
- NPR3 (natriuretic peptide receptor 3)
- TAC1 (tachykinin precursor 1)
- VIP (vasoactive intestinal peptide)
- CYP2C18 (cytochrome P450 family 2 subfamily C member 18)
- HTR2B (5-hydroxytryptamine receptor 2B)
- SV2A (synaptic vesicle glycoprotein 2A)
- NTF3 (neurotrophin 3)
- PDPR (pyruvate dehydrogenase phosphatase regulatory subunit)
- SNAP29 (synaptosome associated protein 29)
- HTR4 (5-hydroxytryptamine receptor 4)
- SNAP23 (synaptosome associated protein 23)
- SNAP25 (synaptosome associated protein 25)
- GHRL (ghrelin and obestatin prepropeptide)
- SNAP47 (synaptosome associated protein 47)
- PELI3 (pellino E3 ubiquitin protein ligase family member 3)
- SNCA (synuclein alpha)
- PELI2 (pellino E3 ubiquitin protein ligase family member 2)
- ANO2 (anoctamin 2)
- VAMP2 (vesicle associated membrane protein 2)
- PRKG2 (protein kinase cGMP-dependent 2)
- VAMP1 (vesicle associated membrane protein 1)
